Organism: Homo sapiens
Source: Enrichr library Transcription Factor PPIs
Set type: proteins that physically interact with the named protein or belong to its complex

Genes (25):
DNMT1, CIAO1, TAOK1, UBE2I, MEN1, TP73, TP63, PAWR, PRKACA, TERT, U2AF2, HSPA4, MDM2, RPS6KA3, TP53, EZH2, PAX2, ZNF205, AREG, WTIP, FHL2, CREBBP, DVL3, WTAP, NPM3

Set: WT1
